# efflux transmembrane transporter activity

Organism: Rattus norvegicus
Source: Gene Ontology annotations
Aspect: molecular function
Evidence codes: IBA biological aspect of ancestor; IDA direct assay; IEA electronic annotation; ISO sequence orthology

Enables the transfer of a specific substance or related group of substances from the inside of the cell to the outside of the cell across a membrane.

Genes annotated directly (7):
- Abcc1 (ATP binding cassette subfamily C member 1): enables, IDA PMID:12423064; IEA; ISO
- Abcg2 (ATP binding cassette subfamily G member 2): enables, IDA (has input mitoxantrone) PMID:15773906; IBA; IEA; ISO
- Abcg3l2 (ATP-binding cassette, subfamily G (WHITE), member 3-like 2): enables, IBA
- Abcg3l3 (ATP-binding cassette, subfamily G (WHITE), member 3-like 3): enables, IEA
- Abcg3l4 (ATP-binding cassette, subfamily G (WHITE), member 3-like 4): enables, IBA
- Gbp6 (guanylate binding protein family member 6): enables, IBA
- Slc17a3 (solute carrier family 17 member 3): enables, IBA; IEA; ISO

Genes annotated directly: enables, IEA; ISO (4):
- Slc29a4 (solute carrier family 29 member 4)
- Xpr1 (xenotropic and polytropic retrovirus receptor 1)
- Abcb6 (ATP binding cassette subfamily B member 6)
- Abcb5 (ATP binding cassette subfamily B member 5)

Genes annotated directly: enables, ISO (7):
Abcc5, Slc27a1, Slc22a2, Abcb1a, Abcc4, Gja1, Slc26a6

Further genes annotated to more specific terms (3):
- Slc30a5 (solute carrier family 30 member 5)
- Slc4a11 (solute carrier family 4 member 11)
- Slc39a9 (solute carrier family 39, member 9)

Identifier: GO:0015562
Synonyms: efflux permease activity; efflux transporter activity
Parent terms: is a transmembrane transporter activity
Child terms with annotated genes: monoatomic cation efflux transmembrane transporter activity (2); borate efflux transmembrane transporter activity (1)
